# doxepin CTD 00005873

Organism: Homo sapiens
Source: Enrichr library DSigDB
Set type: genes related to a drug: targets, kinase assay hits, perturbation signatures and literature links
Resource: http://tanlab.ucdenver.edu/DSigDB/DSigDBv1.0/

Genes (17):
- ALDH1A1 (aldehyde dehydrogenase 1 family member A1)
- SLC2A3 (solute carrier family 2 member 3)
- ASNS (asparagine synthetase (glutamine-hydrolyzing))
- SLC22A2 (solute carrier family 22 member 2)
- KCNH2 (potassium voltage-gated channel subfamily H member 2)
- GSTP1 (glutathione S-transferase pi 1)
- FABP1 (fatty acid binding protein 1)
- DRD1 (dopamine receptor D1)
- DEPP1 (DEPP autophagy regulator 1)
- TAGLN (transgelin)
- INHBE (inhibin subunit beta E)
- SERPINA3 (serpin family A member 3)
- GDPD3 (glycerophosphodiester phosphodiesterase domain containing 3)
- NUPR1 (nuclear protein 1, transcriptional regulator)
- CYP1A2 (cytochrome P450 family 1 subfamily A member 2)
- LSS (lanosterol synthase)
- CYP2D6 (cytochrome P450 family 2 subfamily D member 6 (gene/pseudogene))
